phosphate ion homeostasis
Canis lupus familiaris, Gene Ontology annotations

Any process involved in the maintenance of an internal steady state of phosphate ions within an organism or cell.

Identifier: GO:0055062
Synonyms: Pi homeostasis
Parent terms: is a inorganic ion homeostasis
Child terms with annotated genes: intracellular phosphate ion homeostasis (5)
Aspect: biological process
Evidence codes: IEA electronic annotation

Genes annotated directly: involved in, IEA (6):
- SLC34A1 (solute carrier family 34 member 1)
- ABCC6 (ATP binding cassette subfamily C member 6)
- FGF23 (fibroblast growth factor 23)
- ALPL (alkaline phosphatase, biomineralization associated)
- SFRP4 (secreted frizzled related protein 4)
- TMEM174 (transmembrane protein 174)

Further genes annotated to more specific terms (4):
- SLC34A3 (solute carrier family 34 member 3)
- XPR1 (xenotropic and polytropic retrovirus receptor 1)
- SLC34A2 (solute carrier family 34 member 2)
- GCM2 (glial cells missing transcription factor 2)
